BIOCARTA_GABA_PATHWAY
Homo sapiens, MSigDB C2, Enrichment Map gene sets

Genes (8):
GABARAP, GABRA2, GABRA3, GABRA4, GABRA5, GABRA6, GPHN, UBQLN1
